Set: ISTMES1
Species: Homo sapiens
Database: Harmonizome dataset CCLE Cell Line Gene Mutation Profiles
Description: disease: mesothelioma (Cell Line Ontology, CLO_0006972)
Set type: cell line
Association: gene-cell line associations by mutation of gene in cell line
Measurement: gene mutation by hybrid capture sequencing

Genes (87):
- AAK1 (AP2 associated kinase 1)
- ABL2 (ABL proto-oncogene 2, non-receptor tyrosine kinase)
- ACACB (acetyl-CoA carboxylase beta)
- ADAM28 (ADAM metallopeptidase domain 28)
- ADCK1 (aarF domain containing kinase 1)
- ADGRG4 (adhesion G protein-coupled receptor G4)
- AKAP9 (A-kinase anchoring protein 9)
- ALPK2 (alpha kinase 2)
- AMZ2 (archaelysin family metallopeptidase 2)
- BAP1 (BRCA1 associated deubiquitinase 1)
- BMP4 (bone morphogenetic protein 4)
- CD79A (CD79a molecule)
- CDK10 (cyclin dependent kinase 10)
- CEP43 (centrosomal protein 43)
- CLPTM1 (CLPTM1 regulator of GABA type A receptor forward trafficking)
- CLTCL1 (clathrin heavy chain like 1)
- CSNK1G2 (casein kinase 1 gamma 2)
- CYP2B6 (cytochrome P450 family 2 subfamily B member 6)
- DAB1 (DAB adaptor protein 1)
- DNAH8 (dynein axonemal heavy chain 8)
- DYRK1A (dual specificity tyrosine phosphorylation regulated kinase 1A)
- EDN1 (endothelin 1)
- EGF (epidermal growth factor)
- EPHA6 (EPH receptor A6)
- EPS15 (epidermal growth factor receptor pathway substrate 15)
- FGFR3 (fibroblast growth factor receptor 3)
- FMN2 (formin 2)
- FN1 (fibronectin 1)
- FOXO3 (forkhead box O3)
- FZD1 (frizzled class receptor 1)
- GRIA3 (glutamate ionotropic receptor AMPA type subunit 3)
- HNF1A (HNF1 homeobox A)
- IGF1R (insulin like growth factor 1 receptor)
- ILK (integrin linked kinase)
- INHBA (inhibin subunit beta A)
- ITPR2 (inositol 1,4,5-trisphosphate receptor type 2)
- KIAA1549 (KIAA1549)
- KLK7 (kallikrein related peptidase 7)
- KMT2C (lysine methyltransferase 2C)
- LAMA1 (laminin subunit alpha 1)
- MAF (MAF bZIP transcription factor)
- MAML2 (mastermind like transcriptional coactivator 2)
- MAML3 (mastermind like transcriptional coactivator 3)
- MAP3K14 (mitogen-activated protein kinase kinase kinase 14)
- MAP3K4 (mitogen-activated protein kinase kinase kinase 4)
- MAPKAPK2 (MAPK activated protein kinase 2)
- MELK (maternal embryonic leucine zipper kinase)
- MLLT6 (MLLT6, PHD finger containing)
- MYH11 (myosin heavy chain 11)
- MYLK (myosin light chain kinase)
- N4BP2 (NEDD4 binding protein 2)
- NCAM1 (neural cell adhesion molecule 1)
- NDE1 (nudE neurodevelopment protein 1)
- NEK3 (NIMA related kinase 3)
- NFIA (nuclear factor I A)
- NOTCH4 (notch receptor 4)
- NPR1 (natriuretic peptide receptor 1)
- NR1H2 (nuclear receptor subfamily 1 group H member 2)
- NUAK2 (NUAK family kinase 2)
- PAX3 (paired box 3)
- PHIP (PHIP subunit of CUL4-Ring ligase complex)
- PIK3C2G (phosphatidylinositol-4-phosphate 3-kinase catalytic subunit type 2 gamma)
- PIP4K2B (phosphatidylinositol-5-phosphate 4-kinase type 2 beta)
- PKHD1 (PKHD1 ciliary IPT domain containing fibrocystin/polyductin)
- PMS1 (PMS1 homolog 1, mismatch repair system component)
- PRKDC (protein kinase, DNA-activated, catalytic subunit)
- PTPRU (protein tyrosine phosphatase receptor type U)
- RBPJ (recombination signal binding protein for immunoglobulin kappa J region)
- RFC4 (replication factor C subunit 4)
- ROBO2 (roundabout guidance receptor 2)
- RPS6KB1 (ribosomal protein S6 kinase B1)
- RPS6KL1 (ribosomal protein S6 kinase like 1)
- SIRAL2 (SIR2 antiphage like 2)
- STK25 (serine/threonine kinase 25)
- STK31 (serine/threonine kinase 31)
- TACC3 (transforming acidic coiled-coil containing protein 3)
- TENM1 (teneurin transmembrane protein 1)
- TLK1 (tousled like kinase 1)
- TMEM123 (transmembrane protein 123)
- TNNI3K (TNNI3 interacting kinase)
- TNRC6B (trinucleotide repeat containing adaptor 6B)
- TP63 (tumor protein p63)
- TRIM33 (tripartite motif containing 33)
- TTN (titin)
- VEGFC (vascular endothelial growth factor C)
- ZAP70 (zeta chain of T cell receptor associated protein kinase 70)
- ZNF608 (zinc finger protein 608)
